protein-cysteine S-myristoyltransferase activity
Mus musculus, Gene Ontology annotations

Catalysis of the transfer of a myristoyl (systematic name, tetradecanoyl) group to a sulfur atom on a cysteine residue of a protein molecule in the reaction: tetradecanoyl-CoA + L-cysteinyl-[protein] = CoA + S-tetradecanoyl-L-cysteinyl-[protein].

Identifier: GO:0019705
Parent terms: is a myristoyltransferase activity; is a protein-cysteine S-acyltransferase activity
Aspect: molecular function
Evidence codes: IC inferred by curator; IDA direct assay; IEA electronic annotation; ISO sequence orthology; ISS sequence or structural similarity

Genes annotated directly (6):
- Zdhhc15 (zinc finger, DHHC domain containing 15): enables, IC PMID:28167757; IEA
- Zdhhc17 (zinc finger, DHHC domain containing 17): enables, IC PMID:28167757; IEA
- Zdhhc2 (zinc finger, DHHC domain containing 2): enables, IDA PMID:28167757; IEA
- Zdhhc20 (zinc finger, DHHC domain containing 20): enables, ISS; IEA; ISO
- Zdhhc3 (zinc finger, DHHC domain containing 3): enables, IC PMID:28167757; IEA
- Zdhhc7 (zinc finger, DHHC domain containing 7): enables, IC PMID:28167757; IEA
